Organism: Schizosaccharomyces pombe
Source: PomBase single-locus phenotype annotations

Genes whose perturbation gives this phenotype (2):
- ssm4 (dynactin microtubule-binding subunit, p150-Glued Ssm4): ssm4delta (deletion, microscopy) PMID:20298435
- klp6 (kinesin-8 family plus-end directed microtubule motor Klp6): klp6delta (deletion, microscopy) PMID:24530531

Phenotype: decreased protein localization to cortical microtubule cytoskeleton during vegetative growth
A cell phenotype observed in the vegetative growth phase of the life cycle in which the localization of a protein to the cortical microtubule cytoskeleton is decreased.
Identifier: FYPO:0000937
Synonyms: decreased protein localisation to cortical microtubule cytoskeleton during vegetative growth; reduced protein localization to cortical microtubule cytoskeleton during vegetative growth
Parent terms: is a decreased protein localization to microtubule cytoskeleton during vegetative growth; is a abnormal protein localization to cortical microtubule cytoskeleton during vegetative growth
